# SPINDLE MIDZONE

Organism: Homo sapiens
Source: Enrichr library COMPARTMENTS Curated 2025
Set type: proteins located in a subcellular compartment
Resource: https://compartments.jensenlab.org/Search

Genes (35):
- LRIF1 (ligand dependent nuclear receptor interacting factor 1)
- UNC119 (unc-119 lipid binding chaperone)
- CDC42 (cell division cycle 42)
- KIF18A (kinesin family member 18A)
- MAPRE1 (microtubule associated protein RP/EB family member 1)
- KIF14 (kinesin family member 14)
- INCENP (inner centromere protein)
- OR2A4 (olfactory receptor family 2 subfamily A member 4)
- ARL8B (ARF like GTPase 8B)
- CTDP1 (CTD phosphatase 1)
- ARL8A (ARF like GTPase 8A)
- CENPE (centromere protein E)
- PLK1 (polo like kinase 1)
- MAP10 (microtubule associated protein 10)
- CDCA8 (cell division cycle associated 8)
- KIF18B (kinesin family member 18B)
- CENPV (centromere protein V)
- LUZP1 (leucine zipper protein 1)
- CDC6 (cell division cycle 6)
- AURKA (aurora kinase A)
- GMNN (geminin DNA replication inhibitor)
- AURKB (aurora kinase B)
- KIF20B (kinesin family member 20B)
- RACGAP1 (Rac GTPase activating protein 1)
- AURKC (aurora kinase C)
- NUMA1 (nuclear mitotic apparatus protein 1)
- RCC2 (regulator of chromosome condensation 2)
- CCDC69 (coiled-coil domain containing 69)
- PKP4 (plakophilin 4)
- PRC1 (protein regulator of cytokinesis 1)
- MAP9 (microtubule associated protein 9)
- HNRNPU (heterogeneous nuclear ribonucleoprotein U)
- MAPRE3 (microtubule associated protein RP/EB family member 3)
- BIRC5 (baculoviral IAP repeat containing 5)
- MAPRE2 (microtubule associated protein RP/EB family member 2)
